# c-Jun N-terminal kinases MAPK signaling pathway

Organism: Mus musculus
Source: Rat Genome Database Pathway Ontology annotations
Evidence codes: ISO sequence orthology; TAS traceable author statement

A stress-induced MAPK pathway that regulates an array of processes such as gene expression, cell migration, cytoskeletal organization and apoptosis.

Genes annotated directly (30):
- Map3k4 (mitogen-activated protein kinase kinase kinase 4): ISO PMID:17306896; ISO PMID:9305638
- Mapk8ip1 (mitogen-activated protein kinase 8 interacting protein 1): ISO PMID:15816852; ISO PMID:17726577
- Map3k1 (mitogen-activated protein kinase kinase kinase 1): ISO PMID:17306896; ISO PMID:9305638
- Traf2 (TNF receptor-associated factor 2): TAS PMID:12215209
- Map3k11 (mitogen-activated protein kinase kinase kinase 11): ISO PMID:15680699; ISO PMID:17064355; ISO PMID:17306896; 1 more
- Map3k9 (mitogen-activated protein kinase kinase kinase 9): ISO PMID:17306896
- Dusp10 (dual specificity phosphatase 10): ISO PMID:17208316
- Map3k7 (mitogen-activated protein kinase kinase kinase 7): ISO PMID:17306896
- Dusp19 (dual specificity phosphatase 19): TAS PMID:11959862
- Map3k10 (mitogen-activated protein kinase kinase kinase 10): ISO PMID:17306896
- Rapgef1 (Rap guanine nucleotide exchange factor (GEF) 1): ISO PMID:10811109
- Map3k13 (mitogen-activated protein kinase kinase kinase 13): ISO PMID:17306896
- Cdc42 (cell division cycle 42): ISO PMID:8910292; ISO PMID:9305638
- Mapk8ip2 (mitogen-activated protein kinase 8 interacting protein 2): ISO PMID:17726577
- Map3k2 (mitogen-activated protein kinase kinase kinase 2): ISO PMID:17306896; ISO PMID:9305638
- Map3k3 (mitogen-activated protein kinase kinase kinase 3): ISO PMID:17306896; ISO PMID:9305638
- Mapk9 (mitogen-activated protein kinase 9): ISO PMID:10051439; ISO PMID:17064355; ISO PMID:17306896
- Map3k20 (mitogen-activated protein kinase kinase kinase 20): ISO PMID:17306896
- Map2k7 (mitogen-activated protein kinase kinase 7): ISO PMID:10051439; ISO PMID:15680699; ISO PMID:17064355; 1 more
- Mapk8 (mitogen-activated protein kinase 8): ISO PMID:10051439; ISO PMID:17064355; ISO PMID:17306896
- Mapk10 (mitogen-activated protein kinase 10): ISO PMID:10051439; ISO PMID:15680699; ISO PMID:17306896
- Map3k5 (mitogen-activated protein kinase kinase kinase 5): TAS PMID:12215209; ISO PMID:12524169; ISO PMID:17306896
- Mapk8ip3 (mitogen-activated protein kinase 8 interacting protein 3): ISO PMID:17726577
- Rac1 (Rac family small GTPase 1): ISO PMID:8910292; ISO PMID:9305638
- Dusp16 (dual specificity phosphatase 16): ISO PMID:17208316
- Dusp1 (dual specificity phosphatase 1): ISO PMID:17208316
- Map3k21 (mitogen-activated protein kinase kinase kinase 21): ISO PMID:17306896
- Map2k4 (mitogen-activated protein kinase kinase 4): ISO PMID:10051439; ISO PMID:17064355; ISO PMID:17306896
- Map3k12 (mitogen-activated protein kinase kinase kinase 12): ISO PMID:17306896
- Dusp8 (dual specificity phosphatase 8): ISO PMID:17208316

Identifier: PW:0000313
Parent terms: is a stress-regulated MAPK signaling pathway
